Compound: Acitretin
Species: Homo sapiens
Database: DSigDB
Evidence: approved drug, PubChem bioassay activity

Targets (13):
- CYP19A1 (cytochrome P450 family 19 subfamily A member 1)
- ESR1 (estrogen receptor 1): Potency 0.4731 uM; ER Potency (uM) 1.43968 uM; Potency 4.2527 uM; Ratio Potency (uM) 6.73341 uM
- GMNN (geminin DNA replication inhibitor): Potency 8.1995 uM; Potency 26.6086 uM
- KAT2A (lysine acetyltransferase 2A): Potency 22.3872 uM; Potency 25.1189 uM
- MAPT (microtubule associated protein tau): Potency 25.1189 uM
- PLA2G7 (phospholipase A2 group VII)
- PLK1 (polo like kinase 1): Potency 29.9349 uM
- RAPGEF4 (Rap guanine nucleotide exchange factor 4): Potency 10.0 uM
- RARA (retinoic acid receptor alpha)
- RXRG (retinoid X receptor gamma)
- TP53 (tumor protein p53): Potency 29.8493 uM; Ratio Potency (uM) 29.8493 uM
- USP1 (ubiquitin specific peptidase 1): Potency 50.1187 uM
- VDR (vitamin D receptor): Potency 44.6684 uM
